Organism: Caenorhabditis elegans
Source: Gene Ontology annotations
Aspect: biological process
Evidence codes: IBA biological aspect of ancestor

Genes annotated directly (2):
- tftc-1 (GTF3C1 extended winged-helix domain-containing protein): involved in, IBA
- tftc-5 (General transcription factor 3C polypeptide 5): involved in, IBA

GO term: 5S class rRNA transcription by RNA polymerase III
The synthesis of 5S ribosomal RNA (rRNA), or an equivalent rRNA, from a DNA template by RNA polymerase III (Pol III), originating at a type 1 RNA polymerase III promoter.
Identifier: GO:0042791
Synonyms: 5S rRNA transcription
Parent terms: is a transcription by RNA polymerase III; is a rRNA transcription
